Organism: Rattus norvegicus
Source: Gene Ontology annotations
Aspect: biological process
Evidence codes: IBA biological aspect of ancestor; IDA direct assay; IEA electronic annotation; ISO sequence orthology; ISS sequence or structural similarity

Genes annotated directly (20):
- Alg1 (ALG1, chitobiosyldiphosphodolichol beta-mannosyltransferase): involved in, IBA
- Aqp11 (aquaporin 11): acts upstream of or within positive effect, ISS; ISO
- Arfgef1 (ARF guanine nucleotide exchange factor 1): acts upstream of positive effect, ISS; ISO
- B4galt5 (beta-1,4-galactosyltransferase 5): involved in, IBA; IEA; ISO
- C3h20orf173 (similar to human chromosome 20 open reading frame 173): involved in, IBA
- Fktn (fukutin): acts upstream of or within, ISO | involved in, IBA
- Fut2 (fucosyltransferase 2): acts upstream of or within, ISO | involved in, IDA PMID:11341836; ISO
- Gal3st2 (galactose-3-O-sulfotransferase 2): acts upstream of or within, ISO | involved in, IBA; ISO
- Ggta1: involved in, IDA PMID:12626403
- Large1 (LARGE xylosyl- and glucuronyltransferase 1): acts upstream of or within, ISO | involved in, ISO
- Nus1 (NUS1 dehydrodolichyl diphosphate synthase subunit): involved in, IBA; IEA
- Slc35g3 (solute carrier family 35, member G3): involved in, ISS
- St3gal1 (ST3 beta-galactoside alpha-2,3-sialyltransferase 1): acts upstream of or within, ISO | involved in, IEA; IBA
- St3gal2 (ST3 beta-galactoside alpha-2,3-sialyltransferase 2): acts upstream of or within, ISO | involved in, IEA; IBA; ISO
- St3gal3 (ST3 beta-galactoside alpha-2,3-sialyltransferase 3): acts upstream of or within, ISO | involved in, IEA; IBA
- St3gal4 (ST3 beta-galactoside alpha-2,3-sialyltransferase 4): acts upstream of or within, ISO | involved in, IEA; IBA; ISO
- St3gal5 (ST3 beta-galactoside alpha-2,3-sialyltransferase 5): involved in, IEA; IBA
- St3gal6 (ST3 beta-galactoside alpha-2,3-sialyltransferase 6): involved in, IEA; ISS; IBA; ISO
- St6galnac1 (ST6 N-acetylgalactosaminide alpha-2,6-sialyltransferase 1): involved in, IEA; IBA; ISO
- Tmem59 (transmembrane protein 59): acts upstream of or within negative effect, ISO

Genes annotated directly: involved in, IEA (40):
- St6galnac4 (ST6 N-acetylgalactosaminide alpha-2,6-sialyltransferase 4)
- Stt3a (STT3 oligosaccharyltransferase complex catalytic subunit A)
- Uggt2
- Ext2 (exostosin glycosyltransferase 2)
- B3galt1 (Beta-1,3-galactosyltransferase 1)
- B3gnt6 (UDP-GlcNAc:betaGal beta-1,3-N-acetylglucosaminyltransferase 6)
- St8sia5 (ST8 alpha-N-acetyl-neuraminide alpha-2,8-sialyltransferase 5)
- St6gal2 (ST6 beta-galactoside alpha-2,6-sialyltransferase 2)
- Pofut4 (protein O-fucosyltransferase 4)
- B4galt2 (beta-1,4-galactosyltransferase 2)
- B3galnt1 (beta-1,3-N-acetylgalactosaminyltransferase 1 (globoside blood group))
- B3galt4 (Beta-1,3-galactosyltransferase 4)
- St8sia6 (ST8 alpha-N-acetyl-neuraminide alpha-2,8-sialyltransferase 6)
- St6galnac3 (ST6 N-acetylgalactosaminide alpha-2,6-sialyltransferase 3)
- B3galt2 (Beta-1,3-galactosyltransferase 2)
- B3galt5 (Beta-1,3-galactosyltransferase 5)
- Stt3b (STT3 oligosaccharyltransferase complex catalytic subunit B)
- Uggt1
- St8sia1 (ST8 alpha-N-acetyl-neuraminide alpha-2,8-sialyltransferase 1)
- Extl1 (exostosin-like glycosyltransferase 1)
- B3galt6 (Beta-1,3-galactosyltransferase 6)
- Fut4 (fucosyltransferase 4)
- St6galnac5 (ST6 N-acetylgalactosaminide alpha-2,6-sialyltransferase 5)
- Pofut3 (protein O-fucosyltransferase 3)
- Fut8 (fucosyltransferase 8)
- B3gnt5 (UDP-GlcNAc:betaGal beta-1,3-N-acetylglucosaminyltransferase 5)
- B3gnt9 (UDP-GlcNAc:betaGal beta-1,3-N-acetylglucosaminyltransferase 9)
- Mgat1 (alpha-1,3-mannosyl-glycoprotein 2-beta-N-acetylglucosaminyltransferase)
- B3gnt7 (UDP-GlcNAc:betaGal beta-1,3-N-acetylglucosaminyltransferase 7)
- B4galt7 (beta-1,4-galactosyltransferase 7)
- Ostc (oligosaccharyltransferase complex non-catalytic subunit)
- Extl3 (exostosin-like glycosyltransferase 3)
- B3galt9 (beta-1,3-galactosyltransferase 9)
- B3gnt4 (UDP-GlcNAc:betaGal beta-1,3-N-acetylglucosaminyltransferase 4)
- St6galnac6 (ST6 N-acetylgalactosaminide alpha-2,6-sialyltransferase 6)
- B3gnt3 (UDP-GlcNAc:betaGal beta-1,3-N-acetylglucosaminyltransferase 3)
- Dpm3 (dolichyl-phosphate mannosyltransferase subunit 3, regulatory)
- Ostcl1 (oligosaccharyltransferase complex non-catalytic subunit like 1)
- Ext1 (exostosin glycosyltransferase 1)
- B3gnt8 (UDP-GlcNAc:betaGal beta-1,3-N-acetylglucosaminyltransferase 8)

Genes annotated directly: involved in, ISO (8):
- Cog3 (component of oligomeric golgi complex 3)
- Cog7 (component of oligomeric golgi complex 7)
- Gcnt1 (glucosaminyl (N-acetyl) transferase 1)
- Gcnt2 (glucosaminyl (N-acetyl) transferase 2)
- Ins2 (insulin 2)
- Mgat4a (alpha-1,3-mannosyl-glycoprotein 4-beta-N-acetylglucosaminyltransferase A)
- Rpn2 (ribophorin II)
- Tnip1 (TNFAIP3 interacting protein 1)

Genes annotated directly: acts upstream of or within, ISO (15):
A4gnt, Atp7a, B4galnt2, B4galt1, Cmtm4, Cwh43, Fkrp, Gal3st4, Gmppa, Lmf1, Phlda1, Psen1, Slc39a13, Trex1, Trip11

Genes annotated directly: involved in, IEA; ISO (10):
- Alg2 (ALG2, alpha-1,3/1,6-mannosyltransferase)
- B3galnt2 (beta-1,3-N-acetylgalactosaminyltransferase 2)
- Fut7 (fucosyltransferase 7)
- Mgat4b (alpha-1,3-mannosyl-glycoprotein 4-beta-N-acetylglucosaminyltransferase B)
- Npc1 (NPC intracellular cholesterol transporter 1)
- Rpn1 (ribophorin I)
- St6galnac2 (ST6 N-acetylgalactosaminide alpha-2,6-sialyltransferase 2)
- St8sia2 (ST8 alpha-N-acetyl-neuraminide alpha-2,8-sialyltransferase 2)
- St8sia3 (ST8 alpha-N-acetyl-neuraminide alpha-2,8-sialyltransferase 3)
- St8sia4 (ST8 alpha-N-acetyl-neuraminide alpha-2,8-sialyltransferase 4)

Genes annotated directly: involved in, ISS; ISO (5):
Dad1, Ddost, Fut1, Golga2, Golph3

Genes annotated directly: acts upstream of or within, ISO | involved in, IEA (6):
B3gnt2, B4gat1, Crppa, Fut9, Pomgnt1, St6gal1

Shown not to apply (1):
- Galntl5 (polypeptide N-acetylgalactosaminyltransferase-like 5): involved in, ISO

Further genes annotated to more specific terms (161):
Entpd6, Hs6st3, Galnt12, Igf1, Fam20b, Galnt11, Slc39a8, Mgat3, Chst7, Chst6, Csgalnact2, Chsy1, C1galt1c1-ps1, Dpm1, Pxylp1, Magt1, Tmem258, Xxylt1, Mgat5b, Tmem258l3, Pomt2, Ust, Vegfb, Ogt, Mgat5,
Tmem258l5, Slc35d2, Pomt1, Pmm2, Gorab, Rxylt1, Galnt17, Chst1, Poglut1, Chst8, Galnt18, Hs3st6, Alg3, Galnt1, Poglut3, Alg8, Pofut2, Large2, Galnt10, Gnptab, Pomk, ENSRNOG00000069701, Tmtc4, Engase, Galnt5,
Mogs, Dolpp1, Ndst1, Dpy19l1, Tmtc1, Tmtc2, Poglut2, Gorasp1, Colgalt1, Alg10, Ndst4, Ganc, Slc35c2, Galnt9, Angpt1, Plod3, Chsy3, Mgat4d, Eogt, Tmem260, Galnt13, Hs6st2, Alg6, Trak2, B3glct,
Dpagt1, Chst14, C1galt1c1, Chpf2, Galntl6, Rft1, Hs2st1, Hs3st5, Slc35b2, Alg13, Xylt1, Ndst2, Hs6st1, Galnt15, Man2a2, Pofut1, Man2a1, Alg11, Mgat2, Acan, Gxylt2, Tmem258l2, Entpd5, Prkcsh, Dpm2,
Ndst3, Alg12, Hs3st4, Derl3, B3gat3, Glce, Tmem258b, Pomgnt2, Chst9, Ube2j1, Mgat4f, B4galt4, Xylt2, Galnt4, Man1b1, Galnt6, Galnt3, Ugdh, Slc35d1, Alg5, Galnt2, Hs3st3a1, Galnt7, Tet3, Krtcap2,
B3gat2, Slc10a7, Dse, Tusc3, Chst11, Tet1, Hs3st3b1, Dhdds, Alg9, Ost4, Pgm3, Chst13, Tmtc3, Chst12, Hs3st2, Sec1, Chst3, Galnt14, Vangl2, C1galt1, Tet2, Mgat4e, Galnt16, B3gat1, Ganab,
Csgalnact1, Frey1, Lipc, Hs3st1, Alg14, Srd5a3, Mgat4c, Cant1, Chst10, Gxylt1, Chpf

GO term: glycoprotein biosynthetic process
The chemical reactions and pathways resulting in the formation of glycoproteins, a protein that contains covalently bound glycose (i.e. monosaccharide) residues; the glycose occurs most commonly as oligosaccharide or fairly small polysaccharide but occasionally as monosaccharide.
Identifier: GO:0009101
Synonyms: glycoprotein anabolism; glycoprotein biosynthesis; glycoprotein formation; glycoprotein synthesis
Parent terms: is a macromolecule biosynthetic process; is a glycoprotein metabolic process; is a carbohydrate derivative biosynthetic process
Child terms with annotated genes: protein N-linked glycosylation (87); N-glycan processing (18); protein O-linked glycosylation (122); protein C-linked glycosylation (1); proteoglycan biosynthetic process (59); protein post-translational transfer of dolichol-linked oligosaccharide (1); protein co-translational transfer of dolichol-linked oligosaccharide (2)
